regulation of protein modification process
Homo sapiens, Gene Ontology annotations

Any process that modulates the frequency, rate or extent of the covalent alteration of one or more amino acid residues within a protein.

Identifier: GO:0031399
Parent terms: is a regulation of protein metabolic process
Regulates: regulates protein modification process
Child terms with annotated genes: regulation of protein phosphorylation (368); regulation of protein glutathionylation (1); negative regulation of protein modification process (189); positive regulation of protein modification process (344); regulation of protein deacetylation (17); regulation of peptidyl-lysine crotonylation (1); regulation of post-translational protein modification (216); regulation of protein acetylation (8); regulation of protein lipidation (10); regulation of protein geranylgeranylation (1)
Aspect: biological process
Further genes annotated only to more specific terms: 597
Evidence codes: IBA biological aspect of ancestor; IEA electronic annotation

Genes annotated directly (2):
- SQSTM1 (sequestosome 1): involved in, IEA
- HHATL (hedgehog acyltransferase like): involved in, IBA
